Organism: Mus musculus
Source: Enrichr library miRTarBase 2017
Set type: experimentally supported targets of a microRNA
Resource: http://mirtarbase.mbc.nctu.edu.tw/

Genes (458):
Dnajc27 Ppp3r1 Mtcl2 Prdm4 Antxr1 Ube2n Dnah5 Lrig2 Hook3 Fbxo11 Pard6g Tmem135 Creb1 Trim9 Selenof Ctsb Man2a1 Fhip2b Kif1c Mboat2 Tom1l1 Lasp1 Tub Entpd6 Gabra1
Mecp2 Nipa2 Tbl1xr1 Pcyox1 Invs Slc24a2 Ap1g1 Wdr13 Ank3 Sf3b1 Zbtb41 Nr2c2 Lrrn3 Sfrp1 Zdhhc7 Gca Tnks Naa16 Scd1 Hmgxb4 Slc17a5 Agfg1 Septin6 Xiap Robo2
N4bp2 Pld5 Esyt2 Slc4a10 Sash1 Cfap97 Gpm6b Fhip1a Atp2a2 Ptbp3 Ttyh3 Samd10 Sfmbt1 Tnpo1 Eif2ak2 Plpp3 Cd69 Plod3 Flt1 Clmn Spin1 Aqp3 Cenpb Spp1 Sgpp1 Oat
L1cam Patz1 Elovl5 Scn4b Csnk1g1 Elavl4 Scai Blcap Tgfbr3 Tmem245 Arrdc4 Lrp8 Tnfrsf19 Cadm1 Sulf2 Gata6 Kcnk10 Dlgap2 Kmt2a Magel2 Usp45 Sec31a Chd7 Ca2 Ank1
Gigyf2 Plcl2 Kif5c Eme2 Slc1a2 Tcaf1 Mcl1 Golga1 Rtn4 Idh1 Pals1 C1ORF43 Gnaq Taok1 Itga4 Dync1li2 Kcna2 Celf5 Wdr41 Aff4 Arrdc3 Bach1 Kcns2 Luzp2 Ppp1r9a
Ric3 Slc22a23 Ttc14 Tmem130 Bend6 Msx2 Stk32a Fcho2 Arhgap20 Ddit4 Nacc1 Cbx7 Sowaha Kmt2c Vezt Adam11 Astn1 C2ORF49 Prpf8 Rad51d Kifc2 Pisd Spag9 Adam22 S1pr1
Ddx46 Tmem168 Tanc2 Lgi2 Mboat7 Trpm3 Egr1 Cpeb4 Col4a1 Tmeff1 Rbsn Grm5 Sfr1 Rassf2 Map2k1 Chd9 Slc9a6 Ccnj Ssr3 Dnaja4 Gosr1 Prrc2c Pabir2 Tox Ednrb
Ubash3b Acss1 Sypl1 Zfp689 Rad54l2 Ppfia2 Arl8b Myo5a Gpm6a Prox1 Nell2 Prrg1 Klf2 Wdr37 Adamts5 Rorb Map3k1 Mllt6 Ptprd Flnb Ogt Oxr1 Slc50a1 ZNF449 Tlk1
Ywhag Zyg11b Acvr1b Rab27b Ndrg2 Pafah1b1 Scamp1 Foxk1 Aldh3a2 Mfhas1 Ppip5k2 Nrep Tgfb1 Parm1 Nup98 Lamp5 Arhgef15 Bhlhe40 Adcy1 Twsg1 Hoxa11 Ikzf2 Fbxl3 Lrp11 Nfat5
Ablim2 Bicd1 Uba2 Ebf3 Nfia Pdia3 Angptl2 Zfp512 Id2 Zmat3 Klf3 Adamts9 Atl1 Slc7a11 Trak1 Prrg3 Pdrg1 Tbpl1 Mfap3 HLA-A Gon7 Il1a Olfm1 D630045J12Rik Rsbn1
Fam171a1 Atp6v1a Dagla Syncrip Tor1aip2 Otud7b Usp2 Zdhhc17 Gria3 Pkia Apba1 Ptpn5 Agps Bnc2 Rgs7bp Tmem170 Phactr2 Osbp2 Dip2c Glcci1 Sema5a Gprin3 Ammecr1 Zfp655 Ube2r2
Syt2 Enpp4 Inpp5e Map3k10 Tmem87b Snx30 Map3k7 Gpd1l Grin3a Pdhb Zfp62 Ppp1cb Amot Lpgat1 Tbr1 Cacna1e Nr6a1 Zic1 Slc38a2 Arhgef17 Rnf19a Arhgap31 Ntrk2 Gpr146 Smarca4
Btaf1 Amer1 Gabra4 Septin3 Intu Cds2 Psap Aplp2 Cab39 Kbtbd11 Sema4c Nktr Ctbp1 Afap1 Camta1 Ids Smad5 Tmem167 MORC2 Erg Nt5e Srgap2 Runx1 Qki Rhbdf2
Ybx3 Slc25a51 Ptpn11 Nid1 Lzts3 Tsn Med8 Elovl2 Nat8l Fndc9 Nptn Iba57 Sprn Kif20b Dipk1c Acvr2a Rpap2 Katnbl1 Cadm2 Apba2 Dctn4 Zzef1 Epc1 Adgrb3 Yod1
Ubtf Adam9 Mycn Sec11a Ctdsp1 Tnfaip1 Inpp5a Dcaf5 Swt1 Aqp4 Reep1 Megf9 Crtc1 Nsmaf Cdan1 Lpp Sirpa Atpaf1 Ksr1 Ptch1 Sdf2l1 Spire1 Manea Vamp3 Pnisr
Dicer1 Tulp3 Sema3c Fbxl20 Tsc22d2 Jag1 Tgfbi Epha4 Adhfe1 Eya3 Fndc3b Stxbp6 Prpf39 Trp53inp2 Khnyn Sema4f Ppp2r2c Slc23a1 B4galt4 Prkci Itpk1 Crk Timp3 Gls Usp33
Aggf1 Fam168a Plekha1 Atp2b2 Ttc3 Hlf Dcx Sc5d Epc2 Eml6 Crebzf Lemd3 Tnfaip8l3 Btbd3 Tob2 Ttyh1 Pcdh7 Stat3 E2f3 Strip2 Tmcc1 Fkbp1a Tcf4 Acsl4 Celf2
Ahi1 Atp9b Kcnj10 St8sia4 Rgs4 Sv2b Bcl2 Fign Bptf Dclk1 Pi4k2a Fads1 Gja1 Faim2 Rdx Azin1 Gpr17 Paqr8 Srgap1 Osbpl3 Opcml Ermp1 Otud4 Trim2 Elf2
Map1a C17ORF100 Fbxw11 Susd6 Prkcb Sos1 Gnao1

Gene set: mmu-miR-181a-5p
